Organism: Rattus norvegicus
Source: miRDB v6.0
Method: targets predicted by MirTarget, scored from 50 to 100; a score above 80 is most likely real

Predicted targets, score 80 to 90 (189):
Srsf10, Tfg, Lrat, Specc1, Mpped2, Gabrg1, Tmem135, Magee2, B3galt2, Kera, Elp1, Cnot6l, Tsku, Spta1, Cisd2, Ube4b, Sema3c, Mocs2, Rab6a, Pja2, Nup37, Socs6, Cyyr1, Aak1, Olfm3,
Gorab, Lmln, Rgs17, Tgfbrap1, Pno1, Tcf7l2, Onecut1, Kctd1, Man2a1, Pfn2, Polr2m, Slc17a5, Abce1, Hormad2, Gabrb1, Arb2a, Acsm3, Rps6kb1, Vps4b, Gls, Serinc1, Slitrk6, Hoxc4, Psmd5, Igsf11,
Fzd8, Rbp1, Mrpl4, Rab5c, Smurf2, Macroh2a1, Mal2, Tenm3, Cttnbp2, Etnk1, Sorbs2, C8h11orf87, Robo2, Kiaa0040, Carmil1, Il1a, Luc7l2, Nadk2, Rhoq, Ets1, Zfp384, Necap1, Dipk2a, Steep1, Tmed5,
Mtpap, Gabpa, Mab21l2, Ptprz1, Ddx21, RT1-S3, Slf1, Testin, Olr59, Eif4e2, C1h6orf118, Cfi, Nfat5, Dse, M6pr, Brinp2, Dhrs4, Rpap2, Wls, S100a9, Kcnq3, Spata18, Alg6, Elfn1, Smarca1,
Bmf, Pdzrn3, Polq, Tc2n, Dpy19l4, Hmgb1, Sephs1, Atg14, Tent5a, Pgrmc1, Entpd1, Pkdcc, Mims1, Pou3f3, Hipk1, Nedd4l, Cyp7a1, Wdr73, Ednrb, Dcdc2a, Castor2, Fxyd3, Slc24a2, Slc39a14, Trim63,
Sema4f, Ube3a, Cp, Arih1, Invs, Dpyd, Strbp, Bmp5, Usp10, Suv39h2, Aqp4, Gpcpd1, Slc49a4, Cxadr, Zfp426, Gon7, Pank3, Uba3, Cul3, Inpp5f, Olr1271, P2ry14, Nmrk1, Zfp148, Acss3,
Ybx1, Elavl4, Kitlg, Riok3, Gusb, Atp23, Crebrf, Lamp5, Nup98, Agfg1, Ppp4r4, Btg4, Cyp2c24, Cyp2e1, Hyal4, Dcph1, Plxna3, Lratd1, Ahr, C2h4orf46, Dcaf10, Vcan, Ly49i2, Ercc6, Omg,
Spag9, Map4k5, Stt3a, Cdh3, Gpr52, Efr3a, Scpep1, Nr3c2, Atp2c1, Arvcf, Grpel2, Tmem106b, Trps1, Serpinb10

Predicted targets, score 90 to 100 (114):
Adcyap1, Adgrl4, Agmo, Ago1, Ambra1, Ankrd44, Arf4, Arhgap21, B3gnt5, Bicc1, C2cd5, C9h2orf69, Camta1, Cat, Cbll1, Cldn8, Cnih1, Csde1, Cyp2j4, Dab2, Dbt, Dcun1d4, Dcx, Dhx36, Diaph3,
Dio2, Ebf2, Eif4b, Eif5a2, Epcip, Ercc6l, Etv1, Exo5, Fam120a, Fbxl3, Fkbp10, Fyb1, Gabra5, Ganc, Gnas, Gpbp1, Gphn, Gpr22, Hbp1, Hdgfl3, Hoxd13, Ipo7, Itga6, Itgbl1, Jrkl,
Kcnd2, Kctd4, Kifc3, Krtap13-2, Lmbrd1, Lsm5, Mccc2, Mettl24, Mxi1, Myef2, Myog, Naa15, Nap1l2, Ncoa5, Nexmif, Nhs, Nlgn1, Nova1, Nppc, Nus1, Pak5, Pde1c, Pgm2l1, Phf20l1, Plppr5,
Pnisr, Pof1b, Ppat, Ppil4, Ppp4r2, Prkca, Psrc1, Pum2, Qtman, Rad23b, Rbpj, Rfx6, Rimoc1, Rin2, Rtn4, Saxo2, Scd2, Sfi1, Shroom2, Shroom3, Sim1, Slc10a2, Slc25a46, Slc38a2, Smim13,
Spata9, Spire1, Sqle, Tll1, Tm6sf1, Tmem178b, Tmem68, Tmem88, Tph2, Trim2, Ugdh, Xcr1, Zc3h11d, Zfp36l1

Transcript models since retired from RefSeq, score 80 or more (5):
NM_001107939 NM_001025126 NM_001106516 NM_001108158 NM_198755

microRNA: rno-miR-153-5p
